malic enzyme activity
Xenopus tropicalis, Gene Ontology annotations

Catalysis of the oxidative decarboxylation of malate with the concomitant production of pyruvate.

Identifier: GO:0004470
Parent terms: is a malate dehydrogenase activity
Child terms with annotated genes: malate dehydrogenase (decarboxylating) (NAD+) activity (1); malate dehydrogenase (decarboxylating) (NADP+) activity (3)
Aspect: molecular function
Evidence codes: IEA electronic annotation

Genes annotated directly (3):
- me1 (malic enzyme 1, NADP(+)-dependent, cytosolic): enables, IEA
- me3 (malic enzyme 3, NADP(+)-dependent, mitochondrial): enables, IEA
- me2 (malic enzyme 2, NAD(+)-dependent, mitochondrial): enables, IEA
